Gene set: 3-methylglutaconic aciduria
Species: Homo sapiens
Database: Harmonizome dataset HPO Gene-Disease Associations
Link: http://compbio.charite.de/hpoweb/showterm?id=HP:0003535
Set type: phenotype
Association: gene-phenotype associations by mapping disease genes to disease phenotypes
Measurement: association by data aggregation

Genes (8):
- ATPAF2 (ATP synthase mitochondrial F1 complex assembly factor 2)
- SERAC1 (serine active site containing 1)
- AGK (acylglycerol kinase)
- TMEM70 (transmembrane protein 70)
- POLG (DNA polymerase gamma, catalytic subunit)
- ATP5F1E (ATP synthase F1 subunit epsilon)
- HMGCL (3-hydroxy-3-methylglutaryl-CoA lyase)
- DNAJC19 (DnaJ heat shock protein family (Hsp40) member C19)
